Organism: Homo sapiens
Source: miEAA, GO Annotations indirect mature

microRNAs (81):
hsa-miR-122-5p, hsa-miR-124-3p, hsa-miR-1279, hsa-miR-1304-3p, hsa-miR-143-3p, hsa-miR-143-5p, hsa-miR-183-5p, hsa-miR-190a-3p, hsa-miR-1911-3p, hsa-miR-192-5p, hsa-miR-197-3p, hsa-miR-215-3p, hsa-miR-215-5p, hsa-miR-223-5p, hsa-miR-3126-3p, hsa-miR-3135b, hsa-miR-3176, hsa-miR-3184-3p, hsa-miR-3187-3p, hsa-miR-3190-5p, hsa-miR-3194-3p, hsa-miR-32-5p, hsa-miR-324-5p, hsa-miR-329-3p, hsa-miR-362-3p,
hsa-miR-3650, hsa-miR-3652, hsa-miR-3664-5p, hsa-miR-374a-5p, hsa-miR-377-5p, hsa-miR-378a-5p, hsa-miR-3922-3p, hsa-miR-3941, hsa-miR-3976, hsa-miR-431-5p, hsa-miR-4430, hsa-miR-4435, hsa-miR-4455, hsa-miR-4639-3p, hsa-miR-4705, hsa-miR-4733-3p, hsa-miR-4735-5p, hsa-miR-4755-3p, hsa-miR-4770, hsa-miR-4789-5p, hsa-miR-4797-5p, hsa-miR-5007-5p, hsa-miR-500b-3p, hsa-miR-5011-5p, hsa-miR-504-3p,
hsa-miR-511-3p, hsa-miR-5197-5p, hsa-miR-548s, hsa-miR-5691, hsa-miR-5698, hsa-miR-574-5p, hsa-miR-588, hsa-miR-603, hsa-miR-6086, hsa-miR-6088, hsa-miR-6499-3p, hsa-miR-655-5p, hsa-miR-6747-5p, hsa-miR-6751-5p, hsa-miR-6752-5p, hsa-miR-6773-3p, hsa-miR-6790-3p, hsa-miR-6794-3p, hsa-miR-6803-5p, hsa-miR-6805-3p, hsa-miR-6807-5p, hsa-miR-6821-3p, hsa-miR-6835-5p, hsa-miR-6842-5p, hsa-miR-6867-5p,
hsa-miR-6879-3p, hsa-miR-7110-5p, hsa-miR-8485, hsa-miR-924, hsa-miR-92a-3p, hsa-miR-92b-3p

microRNA set: lipoic acid binding (GO:0031405)
